Lynch syndrome
Homo sapiens, GenCC gene-disease validity submissions

Identifier: MONDO:0005835

Genes (6):
- RPS20 (ribosomal protein S20): limited (autosomal dominant, ClinGen) PMID:24941021 PMID:32424863
- EPCAM (epithelial cell adhesion molecule): definitive (autosomal dominant, ClinGen) PMID:19098912 PMID:19177550; supportive (autosomal dominant, Orphanet) PMID:20301390 PMID:21769135
- PMS2 (PMS1 homolog 2, mismatch repair system component): definitive (autosomal dominant, ClinGen) PMID:8072530 PMID:10753224; supportive (autosomal dominant, Orphanet) PMID:18602922 PMID:20301390
- MSH6 (mutS homolog 6): definitive (autosomal dominant, ClinGen) PMID:7604264 PMID:7604265; supportive (autosomal dominant, Orphanet) PMID:20301390 PMID:25318681; definitive (autosomal dominant, G2P) PMID:7604266 PMID:8075649
- MSH2 (mutS homolog 2): definitive (autosomal dominant, ClinGen) PMID:7550317 PMID:7628020; supportive (autosomal dominant, Orphanet) PMID:20301390 PMID:22234272; definitive (autosomal dominant, G2P) PMID:7874129 PMID:7937795
- MLH1 (mutL homolog 1): definitive (autosomal dominant, ClinGen) PMID:8673133 PMID:10096563; supportive (autosomal dominant, Orphanet) PMID:20301390 PMID:23100212; definitive (autosomal dominant, G2P) PMID:2022152 PMID:4063166

Shown not to apply (4):
- EXO1 (exonuclease 1): refuted evidence (autosomal dominant, ClinGen) PMID:11375940 PMID:14756672
- MSH3 (mutS homolog 3): disputed evidence (autosomal dominant, ClinGen) PMID:8942985 PMID:10706084
- PMS1 (PMS1 homolog 1, mismatch repair system component): refuted evidence (autosomal dominant, ClinGen) PMID:8072530 PMID:9500552
- SEMA4A (semaphorin 4A): disputed evidence (autosomal dominant, ClinGen) PMID:25307848
